Organism: Homo sapiens
Source: Gene Ontology annotations
Aspect: molecular function
Evidence codes: IBA biological aspect of ancestor; TAS traceable author statement

Genes annotated directly (4):
- ALG11: enables, TAS
- ALG9: enables, TAS; IBA
- PIGB (phosphatidylinositol glycan anchor biosynthesis class B): enables, IBA
- PIGZ (phosphatidylinositol glycan anchor biosynthesis class Z (Gwada blood group)): enables, IBA

GO term: alpha-1,2-mannosyltransferase activity
Catalysis of the transfer of a mannose residue to an oligosaccharide, forming an alpha-(1->2) linkage.
Identifier: GO:0000026
Parent terms: is a mannosyltransferase activity
Child terms with annotated genes: GDP-Man:Man(3)GlcNAc(2)-PP-Dol alpha-1,2-mannosyltransferase activity (1); dol-P-Man:Man(8)GlcNAc(2)-PP-Dol alpha-1,2-mannosyltransferase activity (1); dol-P-Man:Man(6)GlcNAc(2)-PP-Dol alpha-1,2-mannosyltransferase activity (1); dol-P-Man:Man(2)GlcN-acyl-PI alpha-1,2-mannosyltransferase activity (1); dol-P-Man:Man(3)GlcN-acyl-PI alpha-1,2-mannosyltransferase activity (1)
